wing margin taste bristle
Drosophila melanogaster, FlyBase phenotype annotations (phenotypic class, or the anatomical structure affected)

Multiply-innervated, chemosensory bristle of the anterior wing margin (Hartenstein and Posakony, 1989). It has a conspicuous pore at its distal end (Palka et al., 1979).

Identifier: FBbt:00048271
Synonyms: Wgs; wing gustatory sensillum; wing margin chemosensory bristle; wing margin recurved bristle
Parent terms: is a wing margin bristle; is a taste bristle
Child terms with annotated genes: chemosensory ventral triple row bristle (8)

Genes whose perturbation gives this phenotype (3):
- Notum (notum): Notum<I6> (increased number) PMID:34580289
- peg (pegasus): peg<Del1> (decreased number) PMID:34580289
- wg (wingless): wg<KO.NRT-wg> (decreased number) PMID:34580289; wg<l-12> (decreased number, cold sensitive) PMID:34580289

Further genes annotated to more specific terms (8):
- Poxn (Pox neuro)
- Delta (delta)
- l(2)gl (lethal (2) giant larvae)
- dally (division abnormally delayed)
- neur (neuralized)
- hry (hairy)
- ct (cut)
- br (broad)
